Organism: Homo sapiens
Source: ChEA3 tissue library, lymphatic
Content: genes co-expressed with the factor in samples of this tissue

Co-expressed genes (300):
ARHGEF2, CYB561A3, HLA-DMB, ATP2A3, CD22, PPP6R1, INPPL1, CARMIL2, U2AF2, STAT6, CD79A, VAV2, TFEB, QSOX2, RABEP2, CSK, E2F5, PRKD2, SYK, POU2AF1, HLA-DOA, POU2F2, CD19, SYMPK, FBXO41,
RP11-330H6.5, LSM14B, FBRS, HLA-DOB, SNAPC4, BTK, FBXO46, SEL1L3, ZMIZ2, DDX51, POLM, SLC15A3, PAX5, PLXNA3, DCAF15, ELL3, SBF1, CHERP, KDM4B, CD74, CD79B, NPIPB11, SEPTIN9, WNT10A, CBLN3,
VOPP1, ZBTB12, MS4A1, BLK, DNM2, NCF1B, GGA2, CLEC17A, SIPA1L3, CD37, UBTF, DERL3, PHRF1, TACC3, TLR10, PRAG1, GRAPL, SPIB, DOT1L, KCNN4, ACIN1, HLA-DMA, ANGPTL6, FCRLA, MGAT3,
CLIP2, NCF1, KHDRBS1, HLA-DRA, CBFA2T3, PABPN1, PELP1, ATP13A1, CD40, VAV1, HLA-DQB1, MAP4K2, DENND4B, FCRL5, RECQL5, MAPK8IP3, TBC1D27P, ANKRD13A, FUS, BLNK, UBE2O, SF3A2, CPNE5, GM2A, JADE2,
KCNC3, SYVN1, SMARCD1, GRB2, CCDC88B, FCHSD2, ATP6V1G1P2, DTX1, FCRL3, ILF3, DHX37, SNX8, KDM2B, SEMA7A, MEN1, DAZAP1, TSPAN33, PRR12, COL9A3, NAPSB, PPM1J, SMG9, HLA-DQA1, PRKCD, RABL6,
KMT2B, ZC3H18, HNRNPD, PRRC2A, HDAC1, LYL1, CLK2, BCAS4, KHSRP, HNRNPL, RUBCNL, PARP1, NSUN5P1, RAPGEF1, CNOT3, ESPNL, SLC2A6, NCOR2, FBXO10, SRRT, CHTF18, RNF220, RALGPS2, PMS2CL, MED25,
TNK2, BTN2A2, SETD1A, SMARCB1, SNX29P2, HLA-DRB1, XKRX, DOK3, RAVER1, PATZ1, CARS2, TRAF4, SREBF2, BTNL2, TMEM268, CLASRP, LRWD1, CTA-150C2.20, DDX11, FMNL3, SFPQ, CTSZ, WDFY4, TMEM131, TRAK1,
CHAF1A, PPP6R2, HIVEP3, ANKRD11, DBF4B, CTB-50L17.10, HLA-DPB1, MAP4K1, BAG6, ZNF395, CCDC106, NELFB, DEPDC5, GTSF1L, VHL, RANBP3, MTMR1, FCRL1, FCRL2, CACTIN, ST6GAL1, CARD11, KCNH8, RCCD1, SOWAHD,
PLD4, SHISA8, INO80E, ICOSLG, SCAF1, CD180, BRD4, LENG8, LPAR5, TTC24, FZR1, BANK1, PBX2, NCOA5, CTD-2509G16.3, RERE, GRIPAP1, PRKRIP1, SWAP70, SPI1, MYBL2, CMTR1, IFNLR1, FBRSL1, NFKBIE,
UPF1, COTL1, CXXC5, MBD2, E2F1, WAS, RHBDF2, PPP2R3B, RUFY1, CERS4, ZNF860, FADS3, LIG1, NCF1C, MCOLN2, SLC12A3, LARGE2, SH2B2, CCDC154, TNFRSF13C, PPP1R18, SRRM2, NUP210, ATXN2L, TTLL3,
CPSF7, MYO9B, OPRL1, KHDC4, PAN2, PPAN, TNFRSF13B, PABPC1L, RBM38, USP11, MAP3K14, SNRNP70, ACP5, TBC1D10B, ARHGEF1, LIMK1, NPM1P25, GIGYF1, AMPD3, MZB1, KCNAB3, TBC1D22A, REXO1, PYCR2, AKAP17A,
CIZ1, PMS2P3, MICAL3, ZNF672, ZNF783, FGD2, SAFB, MIOS, TLE3, ALDH5A1, NFATC2IP, PTPN6, CORO1B, STRBP, AHSA2P, AKAP8, SNX29P1, MARCKSL1, XRCC3, PRPF19, HPS4, PRKD3, TCOF1, MKNK2, MEF2B

Transcription factor: TCF3 (transcription factor 3)
